Gene set: Norovirus Hu/GI.2/Leuven/2003/BEL capsid protein
Species: Homo sapiens
Database: Enrichr library Virus-Host PPI P-HIPSTer 2020
Set type: human proteins that interact, or are predicted to interact, with a virus or viral protein
Resource: http://phipster.org/

Genes (21):
TERF2 YWHAB NPM1 STAT1 STAT3 YWHAE APP AP2A1 GRB2 FN1 TERF1 YWHAH SQSTM1 ITGA4 BAG3 YWHAG ELAVL1 SRC YWHAZ SFN YWHAQ
